Eleutherodactylus coqui: curated Gene Ontology annotations
Source: UniProt-GOA
Evidence codes: ISS sequence or structural similarity

nuclear receptor activity (molecular function, GO:0004879)
- THRA (Thyroid hormone receptor alpha): enables, ISS

thyroid hormone binding (molecular function, GO:0070324)
- THRA: enables, ISS

nucleus (cellular component, GO:0005634)
- DLX4 (Homeobox protein DLX-4): located in, ISS
